# regulation of eating behavior (GO:1903998)

Organism: Caenorhabditis elegans
Source: WormEnrichr library GO Biological Process AutoRIF Predicted zscore
Set type: genes predicted for the term from their co-expression with genes already linked to it

Genes (200):
aat-5, abts-3, aex-3, aex-6, aexr-3, amt-3, arcp-1, arrd-17, arrd-6, atln-2, avr-14, bug-1, C03H5.6, C26D10.6, C29H12.6, cab-1, cah-2, cah-6, cal-4, camt-1, ccb-1, cdka-1, cest-19, cha-1, cho-1,
cka-2, ckk-1, ckr-2, clh-2, clip-1, cmk-1, cpna-5, daf-5, dgk-5, DH11.5, dmsr-1, dmsr-8, dop-1, dop-2, dop-5, drn-1, eat-4, egl-21, egl-8, exp-2, F10E7.9, F19C6.3, F20D6.8, F21D12.3, F28E10.1,
F32B5.7, F54C9.7, F54E4.3, F54G2.1, F58H1.7, flp-1, flp-15, flp-18, flp-9, frm-3, frm-8, frpr-9, gar-1, gar-2, gbb-1, gbb-2, glb-24, glb-25, glc-3, glr-5, gpa-3, gpa-7, gpcp-1, H01G02.3, H10E21.5,
hif-1, ida-1, ilcr-1, inx-1, jip-1, jnk-1, jph-1, K05F1.6, kcnl-1, kcnl-2, kin-1, kin-2, kvs-3, lec-3, lgc-39, lgc-56, lim-9, lite-1, madd-4, marc-5, mfsd-6, mgl-3, mpz-1, nca-2, ncx-4,
nep-11, nep-21, nep-26, nhr-1, nhr-40, nlp-13, nlp-14, nlp-18, nlp-55, nlp-8, npr-2, npr-3, npr-7, nrsn-1, nrx-1, nssp-60, nssp-70, nssp-80, olrn-1, pde-1, pde-3, pde-4, pdf-1, pdf-2, pdfr-1,
pghm-1, pitp-1, plc-1, pll-1, prhg-1, ptl-1, qui-1, R13H4.5, rab-3, rbf-1, rga-6, rgs-6, rpy-1, sad-1, saeg-1, sbt-1, seb-3, shk-1, shl-1, shw-1, sipa-1, slo-2, sng-1, snt-1, snt-3,
snt-4, sol-1, srsy-2, ssr-2, sto-2, sue-1, sul-2, syd-1, T06F4.1, T07F12.4, T12A7.2, T13H5.1, T28D6.5, tag-180, tax-6, tbc-16, tom-1, tpa-1, tpan-1, trk-1, trp-2, twk-17, twk-43, tyra-3, unc-1,
unc-10, unc-103, unc-104, unc-13, unc-14, unc-17, unc-18, unc-2, unc-36, unc-41, unc-43, unc-49, unc-58, unc-7, unc-77, unc-79, unc-80, unc-9, VM106R.1, W05H12.1, Y54G2A.26, Y9C2UA.1, ZC581.9, zig-5, ZK265.7
